Gene set: iron ion binding
Species: Homo sapiens
Database: Harmonizome dataset GO Molecular Function Annotations 2023
Description: Interacting selectively and non-covalently with iron (Fe) ions. (Gene Ontology, GO_0005506)
Link: http://amigo.geneontology.org/amigo/term/GO:0005506
Set type: molecular function
Association: gene-molecular function associations from curated gene annotations
Measurement: association by literature curation

Genes (57):
ABCE1, ACO2, ACP5, ADO, AGMO, ALKBH1, ALKBH2, ALKBH3, ALKBH8, ALOX15, ALOX15B, ALOX5, AOX1, CDO1, CIAPIN1, CYP2R1, CYP3A4, DNAJC24, DOHH, DPH3, EGLN1, EGLN2, EGLN3, ETHE1, F3,
FBXL5, FDX1, FECH, FTH1, FTH1P19, FTHL17, FTL, FTMT, FTO, FXN, HAAO, HEPH, HIF1AN, ISCA2, ISCU, JMJD6, KDM3A, KDM7A, LCN2, LTF, MELTF, NFU1, PHF1, PHF8, PHYH,
PLOD3, RIOX1, SCD, SNCA, TET1, TET2, TYW5
